floral organ primordium, shoot system meristem
Oryza sativa, Plant Cell Marker DataBase

Plant Ontology: PO:0025477
Tissue: shoot system meristem

Markers, experimental evidence (2):
- LOC_Os02g45770: PMID 22933119
- LOC_Os07g04670: PMID 19901325
